Gene list: GOBP_RESPONSE_TO_PHENYLPROPANOID
Species: Homo sapiens
Database: MSigDB 2026.2.Hs, GO biological process
Description: response to phenylpropanoid
Exact source: GO:0080184

Members (7):
BGLAP CAT CYP1A1 F7 MMP14 OXT UGT3A2
